# negative regulation of epithelial to mesenchymal transition involved in endocardial cushion formation

Organism: Rattus norvegicus
Source: Gene Ontology annotations
Aspect: biological process
Evidence codes: ISO sequence orthology

Any process that stops, prevents or reduces the frequency, rate or extent of epithelial to mesenchymal transition involved in endocardial cushion formation.

Genes annotated directly (1):
- Tgfb2 (transforming growth factor, beta 2): involved in, ISO

Identifier: GO:1905006
Synonyms: down regulation of epithelial to mesenchymal transition involved in endocardial cushion formation; down-regulation of epithelial to mesenchymal transition involved in endocardial cushion formation; downregulation of epithelial to mesenchymal transition involved in endocardial cushion formation
Parent terms: is a negative regulation of cardiac epithelial to mesenchymal transition; is a regulation of epithelial to mesenchymal transition involved in endocardial cushion formation
Regulates: negatively regulates epithelial to mesenchymal transition involved in endocardial cushion formation
